Organism: Arabidopsis thaliana
Source: Plant Cistrome DAP-seq (O'Malley et al. 2016)
Assay: DAP-seq on native, methylated leaf genomic DNA
Peaks: 10034
Target rule: peak summit from 1,000 bp upstream to 200 bp downstream of the gene start

Genes with a peak near their start (2942):
AT2G19890, GATA23, AT4G35589, ZAT11, AT2G17710, AT5G22870, AT4G11590, AT5G59616, AT3G60420, AT5G35660, AT3G06640, AT1G54220, NUDT24, AT5G01320, AT3G58360, AT5G64855, AT1G79480, AT1G49110, ATLIG4, AT1G61480, AT2G21220, AT1G71370, SUN2, UGT71B1, AT2G25330,
AT3G26990, AT1G43630, AT3G59130, AT1G65080, AT2G03610, AT5G52420, AT3G44810, AT2G22201, AT2G24380, AT1G05562, SRD2, AT2G18720, AT3G24517, AT3G11395, AT1G45688, AGL101, TDX, ATCSLA15, AT2G02410, AT1G23240, CYP89A3, EC1.3, AT2G10340, AT5G09560, AT2G24255,
AT3G14520, AT1G73480, AT3G57250, PLL5, AT2G19630, AT1G13920, AT1G53660, AT5G10730, AT4G37860, AT5G64230, AT1G26200, AT3G60770, AT4G38790, AT5G64110, AT3G44755, AT4G34730, AT1G66930, NF-YB3, SPL4, BIGYIN, PYL7, AT5G25470, WVD2, SVL5, AT5G36190,
LRX1, AT5G03580, AT4G30040, CSLG1, AT2G43960, AT4G09130, XGD1, AT5G56820, HBT, AT1G26400, AT1G17310, GDPD2, ZCF37, AT4G25740, SHB1, AT2G17740, AT2G04050, MOP10, LHCA3, AT5G23390, AT5G13350, AT5G57570, AT1G60240, AT1G46840, AT1G68526,
AT3G05741, AT3G18880, AT2G16360, HDA18, AT5G53230, BLH5, AT2G33300, LAC7, PROPEP5, AT4G40085, AT5G24430, AT5G38390, AT1G78265, AT3G27770, AT5G39460, GolS4, AT4G29710, AT1G12850, EXPA12, AT1G29210, HSP23.6-MITO, AT3G08670, BLH3, AT4G39290, PTAC16,
AT5G08270, AT3G56180, AT3G04360, AT1G06645, PAP1, AT5G59050, CAF2, PDLP7, AT4G10480, AT1G04990, CAX1, AT1G16770, AT2G01870, AT3G24580, CLE12, MIR853, AIG1, AT4G31398, AT1G32470, AT3G45400, SYP52, AT3G25597, GLYI8, AT4G12190, AT4G15810,
AT4G10820, AT4G16355, XTH21, AT3G24260, AT4G38552, AT4G17210, RBCS2B, AT2G24390, AT4G04980, BOR5, ABCG26, CNGC15, PRPL11, BIN4, AT4G23360, AT5G44375, AT5G51180, SCE1, AT2G42480, AT1G77730, AT1G57630, AT5G14980, AT3G62850, AT3G05746, AT3G45730,
AT3G57960, AT1G50440, UPI, AT1G05615, AT5G42510, NATA1, MC5, AT2G27505, AT1G29580, PHYE, AOX1B, CKS, ABCF2, NAC046, AT3G27835, AT5G18085, AT2G37400, AT1G71015, AT3G58220, AT3G21120, GEX3, XIP1, NP2, AT1G50580, AT1G20520,
A7, AT2G18721, AT2G40860, EYE, EIR1, AT3G17845, AT5G07610, UGD2, AT4G08895, AT4G03620, AT5G24070, ABCC10, AT4G33920, AT3G52260, TAPX, NPC4, AT1G60750, MYB64, AT4G22310, AT5G35631, GGT3, CYP86C2, AT5G60520, AT1G13310, SAG29,
AT1G13480, EMB2271, AT3G23460, AT4G28450, AT1G68730, MYB16, AT2G23830, SCPL7, LAC17, AT1G23710, PIRL6, AT1G63570, PHT1;5, COBL10, AAE14, NAC023, OPT5, AGL94, AT3G10320, AT5G13140, AT3G52460, KT1, PD1, AT1G61880, AT5G46510,
AT2G24410, AT1G65110, GPAT1, AT4G17560, AT1G29220, CRK16, MYB46, AT5G02180, AT5G40880, AT5G11325, AT4G20790, ARI10, AT1G73875, MEF18, SMAP2, CYP86C1, AT5G41765, AT3G23325, CRK31, AT1G71940, AT1G65160, RTM2, AT5G20940, AT2G45406, CPL2,
CYP71B34, AT2G40450, ATOEP16-4, AT1G64330, ATL63, QWRF7, AT5G44950, AT2G01900, AT5G57270, CLPR4, AT4G31030, AT2G18193, AT2G34540, AT1G18060, AT1G80220, AT3G13882, AT2G13900, XBAT34, SAL2, AT3G02280, AT1G26410, AT1G09170, AT1G31080, AT1G32140, AT2G33710,
AT4G12731, PSKR2, AT3G17530, hemf2, VAB2, AT2G41473, GTE3, AT5G09280, AT5G12100, AT3G10590, AT4G23460, IAA18, RIC2, MIR399c, SAUR20, AT3G08600, CXIP4, AT4G28460, AT4G38560, NMT1, ARI9, AAE15, AT3G20850, AT4G28330, IAA29,
SK13, RBOHB, XTH18, AT3G58400, AIRP1, AT4G31620, AT1G34420, AT2G03750, AT4G09440, AT5G25320, AT5G59070, AT2G29220, AT5G18220, QWRF4, AT5G48510, BPM3, AT1G29570, AT4G13440, CPK25, AT5G05910, SDG35, UF3GT, AT1G20680, AT2G05060, AT1G27000,
AT4G14615, AT5G51470, AT1G17430, AT5G22850, AT3G17626, NAC088, IAA10, AT5G53380, AT1G02540, CYP86C3, AGO3, AL3, AT3G54410, GLB3, EXPA10, AT3G09510, GSTU7, AT1G63310, Tic20-IV, AT5G52480, AT4G30650, AT1G74220, URH2, CPT, YKT61,
AT2G24545, RTFL11, ALDH3H1, MIR830, RBL, AT5G41110, AT3G61720, AT1G26800, AT3G57720, AT5G16330, DG1, AT2G42910, AT3G25577, PPC3, AT2G04070, AT3G01513, AT1G76200, MIOX2, AT3G56510, TBL13, AT3G58420, AT3G22030, TRANS11, AT3G55550, AT1G48610,
GFAT, AT2G43700, PEPC1, AT2G21210, AT4G18450, CPL5, AT1G73710, AT5G55450, NAC074, AT1G16560, AT2G41780, AT1G01170, AT2G27740, AT2G45670, OFP3, CRK5, ATUBC2-1, ZIP4, AT1G33925, HSP60, AT5G60070, AT2G15325, AT1G48220, AT1G67470, AT3G60050,
CYP76C4, UGT73C6, AT1G52780, AT1G17620, MC9, AT1G15860, AT1G62160, AT1G62820, AT1G01630, ATL6, PRMT6, AT5G62865, NAC050, DGAT3, AT5G55150, ABCG20, AT1G18265, AT5G42053, SK6, AT4G27660, EMB3006, CYP96A5, AT1G03960, AT5G67385, AT3G06220,
G18F, AT3G49300, CYP89A6, AT1G34580, AT5G17980, AT1G24420, EXPB2, CAP1, AT1G63340, GLP4, AHL1, EMF1, AT3G10680, AT4G15040, ACA9, AT3G13230, GC2, AT3G19055, GRF8, AT2G44400, AT1G50680, RGP3, AT3G61035, LEA3, AT3G57850,
AT1G09820, AO1, AT2G07213, AT1G20530, PUM22, AT1G74820, AT1G05240, AT5G14610, AT3G18180, AT1G61270, AT5G13210, AT4G13840, AT5G47510, PAP28, UMAMIT20, BPC6, AT5G06010, CRK23, sks10, AT3G56930, AT1G64910, PHB4, AT5G24080, AT4G04404, AGL51,
AT5G60060, AT2G03810, PLA2-GAMMA, AT3G19508, SCRL27, AT2G33855, ARI14, AT4G39840, ROPGEF9, AT5G52780, AT3G20655, AT1G21340, MBF1A, SPP2, AT5G06520, FH3, AT4G00234, AT4G24300, BBX9, AT5G20440, AT3G43623, AT5G37050, AT1G35330, AT3G44620, ABCB3,
AT3G46890, ARI12, AT4G26385, AT2G01920, MTPB1, Nek7, DEG4, AT3G56050, SPT1, AT4G00232, CTL2, AT3G50910, AT4G13266, SCRL23, AT2G21510, GSTU14, AGL52, AT2G32320, AT1G06148, AT1G13755, AT1G24062, AT4G03630, CIPK13, AT1G63350, TSO1,
AT2G19320, AT2G21480, AT1G13485, AT1G05990, CRR1, AT3G28510, ACS2, AT1G58602, AT2G41150, UBQ12, AT2G22955, AT3G06780, UBC30, AT2G35215, PCB2, AT1G62170, FUT10, AT4G37030, VAG2, AT4G26390, CCD7, GC4, AT4G13100, AT2G35420, AT1G33811,
AT1G52315, AT4G18100, AT3G03852, AT5G54130, AT1G29025, AT2G29300, ECT8, AT1G61710, DGS1, AtCDC48B, NF-YB5, TPK4, AGL86, AT1G19020, AT3G23390, AT3G53550, AT4G27290, AT5G47030, AT4G33666, AT2G29840, TRFL4, AT1G30757, CYP96A14P, AT5G55980, POLGAMMA1,
AT3G15770, ANNAT4, AT2G27410, IDH-IV, CRD1, AT3G07500, AT5G56075, LCBK1, AT1G21528, AT1G01400, AT1G02670, MEB1, AT2G20760, AT5G15853, ABCB12, AT1G48190, TFIIB, HIR2, AT1G26650, AT1G11860, AT3G21781, SNRK2-8, AT2G36130, AT3G01430, AT3G55190,
AT2G37660, AT3G18170, PXY, AT4G01810, AT5G45320, AT3G50610, CPK20, AT4G05310, YUC7, RR20, AT3G25570, AT1G64295, AT3G16200, AT2G31725, DOR, AT1G78820, SAMBA, AT4G31070, NAC095, AT3G57460, AT3G60560, AT5G42410, PKS1, AT1G33670, AT4G01760,
AT3G44100, AT3G11280, AT1G70110, ABCG10, AT3G57950, AT5G12070, AT4G38780, AT4G21770, IRE, AT3G51320, AT3G63003, AT3G59110, AT4G22940, U49.1, GPAT2, AT1G02330, AT1G24200, AT5G14011, IGMT1, AGL30, AT3G48390, AT2G39920, MUB6, AT2G31850, BCAT-2,
AT4G02230, CYSA, AT3G04590, bZIP, PGSIP1, AT2G01300, AT5G59060, AT5G55060, NAC006, AT1G57565, AT3G58020, AT3G58877, AT3G53250, U12, MAP65-9, AT1G50575, AT1G21990, AT3G44400, PHOT1, AT4G31615, AT5G18970, AT4G05040, AT5G06755, AT3G22080, DAU1,
LAC12, VDD, AT1G49140, AT4G25180, AT4G05540, AT5G03450, AT1G67855, AT3G12775, AT3G30805, AT4G00467, AT3G55080, AT4G11700, AT2G32020, AT3G06880, AT4G05240, AT2G25510, AT3G48790, AT1G67020, PUR7, AT2G19700, AT1G30515, AT5G48740, AT1G15385, AT3G05150, AT5G04267,
AT3G61111, AT3G60960, AT1G66920, CHX2, NRAMP6, AT4G31460, AT3G21680, AT5G49780, AT3G24850, AATP1, AT1G74410, AGL103, WIH3, AT4G17700, AT3G53490, AT4G39020, SERAT2;1, AT3G19615, AT1G28590, RPS17, AT5G44300, AT5G20885, VSR5, AT5G37210, AT5G46680,
AT4G14370, AT1G61760, AT2G31335, CPK17, CLE9, AT5G18160, ARP2, ENODL9, AT4G22305, CYCA3;3, AT4G15820, AT3G59330, AT5G11930, AT5G61510, SLAH1, BASL, BRXL1, AT5G11412, AT4G26375, AT3G52350, SUMO1, RR16, AT3G10460, HO4, AT1G65342,
AT5G62300, AT1G23040, PARP1, AT5G03668, HA8, AT2G46490, AT2G43280, AT1G13640, AT2G26440, AT2G14500, AT1G08340, CPK26, AT5G47190, EDA1, AT3G09540, PAB1, AT5G45530, AT4G25580, AT5G01734, PMS1, PSF2, AGP13, AT2G01554, AT3G44780, AT5G01800,
AT3G15534, AFP2, AT3G56160, AT1G50870, AT1G29951, CDG1, AT1G26380, AT4G36580, AT5G14995, AT3G21400, AT4G35030, AT3G09120, AT3G09160, AGL17, AT3G02650, AT1G62950, AT2G29820, BUB3.2, AIRP2, AT1G11850, AT1G65170, WAK3, ABCB11, AT1G49390, AT2G37800,
AT3G18960, CML30, PHB5, AT1G19310, LCR2, AT2G38350, CLE10, PIF7, EMB2217, AT3G53294, AT1G07190, AT1G17160, AT4G25290, AT2G33190, AT1G69470, HIS1-3, CIPK19, LCB1, AT5G66890, AT5G55840, AT5G61360, AT1G70250, AT4G29970, AT5G27230, RRP41,
AT2G39790, ACHT3, DWF5, AT3G50751, AT3G04150, AT3G57020, AT5G16430, AT5G55330, DML1, AT3G12420, NAPRT1, TET14, AT3G60070, SDH1-2, AT2G03130, OVA5, AT5G42490, ZAT7, AT2G30942, AT5G15000, NDB3, AT1G03660, PERK5, DRH1, ABAP1,
GNA1, AT1G48195, AT2G38823, ATL1F, KEU, FHY1, AT4G27390, AT1G23000, FUT11, SDR4, AT5G16930, AT3G43930, AT1G29020, PANC, AT5G05230, AT5G37220, AT4G34170, SYD, WRKY25, AT1G47885, ACS11, AT3G16210, AT1G13470, SK21, AT1G28020,
AT4G33490, AT3G45740, AT1G58090, AT1G33820, AT1G12855, AT4G00315, AT3G01030, AT5G51260, AT1G74870, AT4G02760, CFM3A, ACYB-2, AT1G53640, AT2G05430, FLA21, AT5G48205, CYP89A2, EPR1, MYB119, CHX3, AT3G16930, AT2G42450, NAC071, AT5G26300, AT4G26370,
AT5G40470, AT1G10800, ckl12, AT1G63100, AT1G20460, AT5G40180, EMB3103, AT5G07090, ZR3, AT1G61360, AT2G34238, AT5G43390, AT1G29952, AT1G55760, CRK12, BUB3.1, AT3G45390, CYCD7;1, SVL4, RR18, CPK14, TRM3, AT5G44550, VAT1, AT5G51540,
AT4G29030, AT3G46870, AT3G23060, AT3G03847, LCR81, AT1G72790, AT1G33710, AT1G07550, CRK8, AT3G49810, SmD3, AT1G78990, U6-29, MYB49, PRA1.B6, AGO6, AT4G01640, MYB31, CPK18, AT3G09405, AT3G58410, AT5G15110, AT2G16018, AT5G44990, GSTF7,
SAUR28, AT3G19330, FIP2, AT1G73340, QUA1, AT4G32175, AT3G57790, AT1G20130, bZIP68, AT4G08360, AT3G62270, AT2G20440, AT3G28570, MS2, AT2G20720, AT4G18920, RLP24, GSTU22, AT5G39480, AT3G45330, AT3G11640, AT1G06330, AT3G63360, BT1, AT5G04550,
AT3G02590, AT3G25960, bHLH39, AT3G46070, AT4G22470, AT5G57760, FAD5, AT4G14530, SAUR15, PEX11D, AT1G51840, HT1, SPS3F, AT1G59722, AT5G39010, SPL5, ERL1, AT3G02100, AT5G56520, AT4G10520, CPK16, CYP94D1, AT3G54290, ANX2, PERK11,
AT5G13520, UXS5, AT3G20200, AT1G75870, AT4G25090, AT5G42460, AT2G30840, AT5G41780, NRT1.7, AT5G53451, RHL41, AT2G34030, AT5G52090, AT5G37160, AT5G12280, AT4G05430, AT1G30680, AT3G54000, AT3G58330, AT2G23110, AT1G53930, AT5G53680, AT2G42980, CP12-2, AT3G60760,
AT3G28190, DWA2, TIL, XIE, AT5G02140, AT5G60000, RLP20, AT2G29452, AT1G70420, AT5G53960, AT2G19893, AT3G55650, WDL1, GLTP1, AT2G47560, AT4G03290, AT5G40070, AT4G28430, LIP1, AT1G23250, AT4G30050, AT5G27310, AT4G05494, AT4G14226, AT1G77932,
CNGC11, YSL2, AT1G69630, AT5G27920, SCRL6, AT1G18960, AT1G33420, AT5G25420, AT2G03250, AGC2-1, AT5G41774, AT1G03990, AT2G18190, PRA7, ABO6, AT2G27700, CRK30, AT3G15290, CAX6, ZF2, AT1G64020, GSTF4, AT5G60080, AT3G30840, AT1G78520,
AT1G49870, AT1G80150, AT2G18670, AT2G34530, AT1G50070, LOG5, AT2G39650, AT3G47610, AT3G09320, SSL1, AT1G12460, AT5G62970, AT3G18670, APX6, AT4G12940, SIS3, AT3G05193, AT1G74875, XTH10, RLP54, HOL2, AT1G21520, VEL1, AT1G27050, AT1G70120,
BAM6, RFC1, ABCE3, AT3G56740, AT1G55070, AT3G26540, CRK6, ERO1, AT4G05270, AT2G36540, AT4G16720, HLECRK, AT2G19530, AT4G26380, EC1.2, AT3G52320, ORA47, AT5G09770, AT5G46530, AT5G44390, AT2G29040, AT2G15130, AT4G16745, AT1G30670, AT2G02890,
AT1G80230, AT1G04810, OCT5, AT4G09100, AT3G59695, AT4G11580, AT3G60410, AT3G59240, AT1G09370, AT3G20650, SUC7, CYP704B1, AT3G21130, DAL1, RTM3, AT2G47880, AT5G01070, AT1G53815, AT1G60460, AT1G27270, AT3G04330, AT4G02100, AT4G03450, CYP706A7, AT4G13505,
NAC024, PKT4, AT5G02385, AT5G54930, AT3G56350, AT1G59675, DSPTP1, SIP4, AT2G31460, AT3G05810, AT5G09290, AT5G14560, MIR822, AT4G23510, TIM17-1, AT1G27260, AT4G21780, AT5G59540, AT4G14225, AT1G75090, AT1G07120, AT4G16030, AT5G65130, AT1G14270, AT3G24780,
LSF1, EDA36, AtPOT1b, mtHsc70-1, CA2, AT5G47306, 3BETAHSD/D1, C2, MIR847, AT4G28160, AT1G34520, AT3G04200, AT3G12955, AT1G63550, AT5G25340, DBE1, AT1G20180, AT3G01085, AT1G04800, AT5G24840, AT1G13160, AT3G45710, AT1G55840, AT3G14170, GSNAP,
AT5G56370, RKD5, SUS1, AT5G20060, SAUR26, AT3G52330, NRPD1A, AT2G42470, AT3G63006, LIN2, AGL97, AT1G04910, SNC1, AT5G18920, PUP6, AT5G38250, AT3G57680, HKT1, NAT7, AT3G07820, AT3G23680, AT1G71410, AT3G47080, AT2G29360, AT3G18680,
AT2G31345, AT2G15128, AT5G01140, AT5G67640, ABCG16, AT5G16285, AT3G20978, AT2G26490, AT4G21260, AT4G38840, AT3G45310, AT1G46912, WOX11, PHE1, AT1G64920, TOP1BETA, AT1G44080, AT3G59840, FAD3, UGT75B1, AT5G53635, AT5G35610, AT4G15420, MYB115, AT4G18540,
GRP16, AT3G16510, AT1G01453, SDP1, MES15, AT2G29870, AT1G26730, RLP21, AT4G18080, RLP50, AT2G31410, AT3G01202, AT2G22660, AT4G32440, AT2G35470, ENODL4, AT3G59455, MIR846, AT5G62840, AT4G38825, AT1G61610, AT1G68850, AT5G25430, AT3G29720, CASP5,
EDA30, AT1G76460, AT4G28380, AT5G59670, RKD4, AT4G19580, AT5G48060, AT5G53490, AT4G39345, RHS6, AT3G15960, CRK26, AT5G60750, AT1G30755, AT1G62680, AT1G23560, TSD2, AT1G24530, AT4G05380, MIR416, AT2G23834, AT2G03460, TRFL1, AT1G65570, AT5G19860,
AT2G24370, AIP3, RPD1, Hsp70-2, CNGC16, AT1G07450, PYD4, A/N-InvD, AT4G32785, SDG38, AT5G51110, AT1G60505, AT5G03810, RID2, AT3G11385, XTR6, AT1G24267, TAF11b, AT1G50890, AT1G45240, AT4G27570, AT1G49405, AT2G33655, AT1G55615, AT3G04600,
AT4G10596, AT4G27050, AT3G27640, AT1G52910, AT2G32130, RR17, AT5G40040, AT4G22754, AT2G42190, AT5G27010, AT4G11680, AT1G75860, AT3G52345, AT2G15345, AT2G32470, UBC29, MYB120, CYP96A1, AT1G02575, CDC25, GSTF12, AT5G19473, AT2G35945, HAM3, G3Pp2,
AT2G19750, DGK1, MLO14, HSBP, SUN1, AT5G24050, AT3G61790, AT3G23685, NHL25, CYP704A1, AT1G26797, AT5G25930, MEE66, AT1G17910, sks13, ABCA12, AT1G76700, BRH1, AT5G14890, AT3G58150, AT2G28970, AT1G51970, RALF23, AT2G41730, AT4G35980,
AT3G23350, AGC1.5, AT4G19250, RIC5, AT2G35480, AT4G33660, AT2G42670, AT5G22210, DJ1A, UKL5, AT5G18661, EXO70G2, AT4G04090, AT4G39672, JAC1, ATPXG2, AT2G07140, AT5G54820, AT2G16450, AT4G39810, ABCC13, AT1G20800, TRXF2, AT1G23520, AT3G01313,
RLP7, AT5G42895, AT1G53550, CLE40, AT5G54062, SAUR29, AT2G32070, WRKY75, AT1G05270, AT3G13500, AT3G28580, AT2G02900, AT1G04390, AT2G24420, AT4G17990, AT4G28150, HEMA3, MYB76, AT5G24640, AT2G38380, AT1G13200, AT5G65900, TOC75-I, AT1G34490, TRM30,
AT3G16880, AT3G50430, DRT112, UXS3, AT3G44180, AT5G24040, ALMT6, HSFC1, AT2G42930, AT5G53700, AT3G25090, AT1G11620, UGT74B1, AT1G69860, AT2G05420, AT3G04903, BLT, AT1G12960, PRA1.A3, AT2G31862, AT3G55920, AT5G03990, AT5G07340, AT5G27850, GAUT14,
AT1G11240, AT1G62690, SPPL2, AT4G20220, MTM1, AT2G30540, AT1G10090, AT4G02880, AT3G45500, NTL, AT3G56230, DLAH, AT2G42180, AT5G65030, AT5G13940, ENA, CAO, MAP1D, AT1G22290, NFU5, SNL1, AT1G26420, AT3G04540, AT3G45540, AT4G35220,
AT4G30310, AT2G36920, CYP71B9, AT2G38790, MAMI, AT4G20362, AT5G12340, AT3G10430, AT1G76360, AT5G51440, POP2, BIM3, AT3G20160, AT1G74360, AT1G24068, MIR156h, AT4G16050, SAUR24, AT1G04340, AT1G80470, AT1G55660, CRK7, PPa5, STN1, SNI1,
UGE3, ESP, AT2G18340, AT1G20170, AT3G60966, AT5G67040, REM22, GIP2, AT3G03510, AT2G22200, HEMB1, MGD1, AT3G24570, AT5G57510, AT5G38386, TUB4, AT3G03845, AT1G69572, ABCG35, TH1, AT1G24430, CXIP1, AT1G47800, AT1G80320, AT2G31710,
SHOT1, AT3G09550, CYP96A8, AT2G23060, AT5G48710, AT5G36260, AT1G19690, SQS2, AT5G11410, AT5G67540, AT5G46460, IDD12, AT2G20463, PPR336, RUXF, AT5G49640, AT3G44006, AT3G01324, AT4G31010, AT4G20860, DIN10, CID12, AT3G51325, AT2G44070, AT5G65305,
AT2G45720, AT5G14602, AT1G71290, AT1G35350, NTH2, AT3G45680, ABCA7, AT2G44320, AT3G48940, ABCA3, AT5G53592, AT5G03590, AT3G27900, GH9B15, AT1G66810, THH1, AT4G17260, AT3G50290, DPD1, NAC062, IQD26, AT5G06980, AT2G38390, AT2G41445, AT3G61950,
AT3G26130, AT2G27280, ASHR2, AT5G55055, AT1G52430, SCRL1, AT1G61475, AT5G04910, AT2G34290, AT5G41740, SEC15A, AT2G15300, AT5G63690, AT4G04690, AT1G08040, AT5G44590, AT3G13600, SYP131, AT1G61170, AT5G03452, AT3G16350, SCP2, CPK5, AT4G33170, NIC3,
CRF3, AT5G48690, AT5MAT, AT1G31370, AT5G10660, AT1G05670, AT5G11400, AT1G03740, AT4G10507, TPX1, AT1G51120, HMA2, CRF5, AT3G05440, AT5G55070, AT3G01316, AT5G39000, AT1G14060, AT3G09960, TPR12, AT2G30850, AT3G07115, AT5G16090, AT3G61389, AT2G33090,
AT4G16915, AT5G16360, AT1G79390, CIP4, EMB1270, XTH3, AT5G17830, AT4G11770, AT2G29800, AT2G23690, AT3G13900, AT5G11820, TBL43, AOX1A, XYLT, AT1G23052, AT3G51360, TET13, AT3G60328, AT1G09176, BHLH100, ACOS5, AT3G09330, AT5G59055, AT5G15390,
AT4G03370, BGLU46, TSF, AT1G74800, AT5G26100, AT1G23530, AT2G23390, LEA4-5, bZIP43, AT1G64320, AT1G02550, AT1G77480, SP1L5, AT4G34215, RLP30, AT4G10530, AT4G33280, PP2C5, AT4G28815, KEG, RAB28, AT4G14815, AT1G79030, AT3G14855, AT3G53980,
CRK13, AT4G28200, RPS6, AT1G33010, RALFL19, AT3G19235, GL2, cPT9, SKIP5, AT3G21570, AT4G36610, AT5G48210, AT3G05170, AT2G19080, AT1G58037, AT2G29020, AT2G21640, RAB1A, BCS1, AT3G21338, CRF6, AT1G69990, AT5G17730, OFP4, AT1G48510,
AT3G28950, AT4G21300, AT5G42203, AT1G79190, GA2OX8, AT1G16860, AT3G45320, AT1G13750, AT3G61290, AT1G66855, AT1G26970, AT2G22360, BIR6, HGO, AT1G06923, HCD1, AT4G30910, BGLU33, AT1G19410, HA4, AT1G13670, UGT71C4, AT1G09400, NYC1, AT4G03200,
AT5G24010, AT3G50190, AT1G72130, AT1G26320, AT5G35640, AT3G03270, AT3G24710, CYP709B2, MPK20, PIMT2, AT4G08160, TES, AT5G18910, PTEN1, ckl8, AT1G71280, GLX2-4, AT4G33900, AT5G56980, AT2G39320, AT1G58120, AT4G08351, AT1G29420, AT1G16225, AT5G44360,
AT1G59950, NAC077, AT2G02970, AT5G05900, AT1G55210, AT3G03405, AT1G67856, PPa3, AT4G36420, AT5G32597, AT3G05350, AT2G19410, AT3G06520, IRX6, AT2G11620, PIRL3, CEN2, AT1G29720, AT4G19770, AT4G08740, AT3G56410, AT4G09300, AT1G66910, AT3G50810, AT1G48970,
CIPK17, AT1G15450, APK2A, AT4G26830, AT5G37200, DAZ2, AT3G18840, AT1G53325, AT1G44180, AT3G55890, AT5G44960, ML3, AT5G57960, AT1G19485, TOC33, ROP1, AT4G33070, BHLH101, SARA1A, AT1G28700, CYP71B38, AT2G23400, AT1G19390, AT5G46780, AT1G75720,
AT1G31550, AT1G64010, AT5G27945, DRP4A, NIK1, AT2G40910, PPD5, AT5G49350, SRO3, AT5G59930, TY1, AT2G22650, IPT2, AT1G20920, AT1G50690, AT2G46308, AT3G21960, AARE, AT5G56770, AT5G01740, AT2G41770, AT5G27967, AT5G59530, RLM3, NAC090,
AT5G10210, AT3G26350, AT4G22460, AT5G58412, AT2G32870, AT5G56790, AT4G21700, SAUR27, AT1G66130, AT3G12950, PQL3, GR-RBP5, AT3G18957, AT3G53810, AT5G37140, ST4C, PRA8, AT4G30030, AT1G33840, AT3G19680, AT1G32710, AT3G47180, CYC1BAT, GATB, AT4G35670,
AT1G55240, AT3G27030, AT2G22520, KEA1, AT4G11690, AT3G12860, AT1G28000, AT3G53320, BAP2, GH9B5, PRA1.B4, AT2G43340, DBR1, SUC9, AT1G69790, AT2G27730, UGT76C1, UPS1, DEG3, AT1G72720, AT5G11830, AT2G13630, AT3G18950, KAC2, AT2G34200,
ILR2, ABCI1, RALFL20, CPK34, AT4G26350, ANAC087, AT3G13010, CAX4, SLAH2, AT4G25070, AT2G41910, AT5G54450, OFP17, AT2G36430, SPT, AT3G20510, AT3G27090, NF-YC5, AT5G16730, WOX10, AT3G63380, AT4G00600, AT1G52450, p24beta2, AT1G54230,
NAP1;4, AT3G17265, CAL, AT5G38570, AT1G01180, MGP4, AT2G35430, NAC073, RUG3, AT1G30350, AT2G05600, AT5G38490, smB, AT3G51190, BIP3, AT1G53820, GNL2, GAUT2, EBS3, EP1, AT3G44760, UGT87A2, AT1G71530, APX5, AT1G29465,
AT3G58300, AT1G36922, ENO1, AT3G04660, AT5G18420, ASL1, AT2G23100, HIPL2, AT4G01535, DAN1, AT3G10585, AT5G18030, AT2G39782, AT1G49730, AT3G45965, iPGAM2, SPPL5, AT1G76370, AT1G72620, AT1G58170, AT3G01961, AT1G18382, PTR5, AT2G04066, AT1G16905,
AT3G13432, AT3G49340, AT3G50674, CYP78A6, AT3G15111, AT2G44330, AT3G60110, AT3G46700, ABCI9, AT5G40300, ABCA6, AT1G43600, SEF, AT1G10810, PMT2, ABCG41, AT3G27210, FACT, AT2G38150, AT3G27865, AT1G29950, AT3G48220, LAS, AT2G24680, AT1G58310,
EXO70H2, AT1G24250, AT3G50695, AT5G57820, AT5G09940, AT2G25500, AT3G45670, AT2G32880, DREB19, AT2G06908, E13L3, AT5G17580, AT5G04030, WRNEXO, bZIP75, GSTU25, IDL1, ASAT1, HDG7, AT3G54060, AT2G41950, AT2G37470, AT5G45630, AT5G60530, AT2G07362,
EDA24, AT3G60080, RLP55, AT2G28725, AT3G09130, AT4G20210, AT5G42010, AT3G48020, AT3G31068, OFP8, BAG2, RLP48, AT2G01023, AT3G53040, AT3G21755, AT3G63320, AT2G01370, AT1G45238, AT1G49350, SLK2, AT1G72290, AT1G06030, CB5-C, AT2G32820, AT4G39670,
GASA2, AT4G34930, AT1G56400, AT1G34050, AT3G25573, AT2G18270, AT4G39530, AT4G31170, AT2G29850, AT3G50400, AT1G07460, EMB1030, AT4G17780, AT3G47660, AT1G20750, AT1G63520, AT4G30872, ROPGEF8, AT1G32910, CSY5, AT3G52700, MYB40, AT2G19310, IRX9, ILL5,
AT2G34330, AT3G28610, AT1G02570, IGMT4, GEX1, BPS3, AT4G10010, PRK5, RPL24A, PHB7, BZIP24, AT5G51360, AT5G24570, TRM6, AT2G02660, AT3G07830, AT4G32080, AT1G03440, PMT1, AT5G17262, MIR167c, AT3G48210, AT1G72350, SPS2F, ACP4,
TPPH, AT2G11778, AT4G33970, AT3G50640, AT5G16286, AT5G06930, AGO7, AT2G44930, C/VIF1, AT1G03640, AT5G27220, AT3G43750, FLS2, AT1G55040, SK10, AT3G13845, ECHIA, AT4G13500, AT1G32030, AT1G65150, AT2G18860, ACT9, FAB1B, AT3G51670, AT3G60780,
ZW9, AT5G24190, AT5G67200, AT2G24310, HAC2, AT1G78750, HDA2, AT3G56760, TIM50, AT1G54640, AT5G14690, ATNTH1, AT1G27700, AT1G65140, AT3G60075, RPL12-B, CBL7, AT2G19920, GulLO7, AT2G15640, MEF14, AT1G42980, AT3G12850, WAK5, AT1G11510,
AT4G17940, AT3G58270, AT1G11800, AT2G43890, AT5G61100, AT3G43910, AT5G01150, AT5G14990, AT2G34840, AT5G54375, AT4G13220, KPL, AT3G14970, AT5G39390, AT4G31330, MAN6, AT2G30505, PP2-A2, FLS5, AT5G65274, EXO70D1, TGA9, U2.6, AT5G18090, SFH12,
AT2G25970, CRK36, AT2G05580, AT5G24870, AT1G67238, AT1G20240, AT5G57080, LCR60, AT4G22758, AT5G64780, IREG1, AT1G01390, SDN2, AT2G03565, AT5G03490, AT4G05260, AT4G38870, AT1G26430, AT4G16230, AT1G67000, AT5G54010, AT1G28610, AT4G16095, LCR54, AT4G20100,
AT4G16200, AT2G35605, AT4G09120, GAD5, ATG2, AT1G46984, AT3G05327, AT3G05950, AT5G52270, AT2G44360, AT4G24290, AT5G08250, AT3G62630, AT4G27890, ASG3, AT3G21790, SHT, AT5G44345, PSAH2, RCD1, AT2G20360, AT4G37420, PKS2, AT1G63510, DYT1,
HLS1, AT1G49900, GLR2.4, AT5G41120, AGL55, AT1G06925, AT2G32050, MIF3, AT1G71140, AT2G44710, MAP2B, AT5G38610, GLP9, AT4G19820, AT1G30660, AT4G23580, MC6, AT5G53240, AT4G08555, AT2G29790, AOX1C, AT1G11572, AT1G09410, AT1G76780, AT3G23420,
AT2G32500, AT3G06890, AT5G06890, AT1G06135, AT5G15570, RLP47, AT1G43010, XIC, AT2G30550, AT4G08640, AT4G09950, AT1G07560, emb1381, PARC6, EMB2423, PDK1, AT1G55460, AT3G54130, AT3G24255, AT2G40200, AT3G10350, AT3G10986, SRP2, SMP1, AT2G26850,
AT5G56690, XTH17, AT1G69460, AT4G13680, DET2, AT5G13380, AT1G26350, AT2G34240, AT1G19930, AT1G48400, FDM3, AT3G25572, AT2G12475, AT5G06970, AT1G10050, SOT12, AT3G58280, AT5G17130, BGAL15, AT5G11990, AT4G09940, TRM14, CRL, APS2, AT4G19720,
MSRA5, RAP2.4, MO1, MRH6, FRS5, AT3G45760, AT5G07910, ROC4, AT4G35733, NAC052, AT4G29560, AT4G26582, AT3G49305, AT3G58340, AT5G13340, CAM3, AT5G17100, ABC4, AT4G27400, LTP12, BAM5, AT5G52490, STP6, AT3G44510, RLP36,
ATG8E, RABB1a, AT4G33840, AT1G72460, AT4G08760, GSTU23, AT5G56560, AT5G43460, AT4G21250, AT1G16000, CCL, LAC5, RKD2, AT5G33370, AT3G18640, AT4G20095, ASN3, CYP76C2, AT1G62150, STH, AT1G11520, AT1G76250, ACR8, AT2G21195, AT4G12735,
AT3G43850, AT2G05910, AT2G19210, AT1G21925, AT5G60570, GCL2, AT4G35655, AT3G12540, GRP19, RPB5E, HVA22J, AT5G10620, AT1G61095, AT3G11350, MEF22, AT5G37320, AT3G58320, AT1G10530, MEE69, AT5G59450, AT2G29780, AT2G32600, AT5G54100, AT5G47300, MYB36,
HAC12, AT3G02670, AT1G21480, AT4G26170, CSLB01, TIM, AT2G05360, AT4G36790, AT4G24170, AT1G43665, AT2G24620, RSH4, AT4G32790, AT5G61090, HB16, SPP1, AT1G49150, AT1G20670, scpl28, AT5G24390, AT3G04900, AT5G40690, AT4G37510, AT3G61300, AT5G24880,
DCAF1, RABA1d, MKK8, AT3G12190, AT1G75600, AT1G74910, AT2G41475, AT5G27140, CSLB02, AT5G67410, AT1G77570, AT3G10580, AT1G26390, AT2G05330, AGL56, AT1G23840, AT3G14510, AT5G52330, AT4G25800, AT3G44955, ESL1, AT4G32510, AT4G38781, OTP86, AT5G06790,
AT1G79640, XIJ, AT1G47390, AT1G23810, AT5G26130, AT3G11600, AT2G33200, AT1G22660, AT2G47010, AT3G24216, AT3G49051, AT2G21760, TBL19, CAN, AT1G70550, AT5G53650, AT2G34230, ATCHX5, AT1G61640, TTL4, AT3G26880, AT5G39910, DRL1, AT5G18850, AT5G23520,
ChiC, AT3G58860, GTE2, AT1G09880, AT1G54680, APG8A, AT1G04645, AT1G57720, AT3G46050, AT1G22651, HIR1, AT5G52880, AT3G48450, AT5G38270, AT2G02720, AT3G16851, ATMPK8, AT1G31520, AT3G30705, AT1G24230, ESE3, AT5G46105, AT3G46690, AT1G69480, KLCR1,
AT5G39230, BGAL9, PUM21, AT2G40240, AT5G59613, ABCE2, SRF4, AT1G67520, AT2G29930, AT5G01120, AT4G00893, DCL4, AT1G24580, AT4G08730, AT1G50100, AT3G16680, AT1G26680, AT1G11030, AT5G11490, TPS02, AT5G28320, AT1G79150, AT2G15670, NTRB, AT4G24310,
ARI16, AT3G46800, AT3G50030, Iqd4, AT4G17713, PFS2, EXPA11, AT5G11840, AT5G54370, AT1G52220, AT4G37710, AT2G39855, AT5G24650, AT4G01130, ARO1, CPK22, CLL1, AT5G55270, AT3G59250, GH9B16, AT3G10440, AT5G57535, AT4G19460, AT4G10430, cPT5,
AT5G25102, AT4G34330, AT5G63225, RALFL5, GER1, AT2G07000, AT5G49280, DPB, CNX1, NDB4, ATRER1C1, AT2G20970, AT5G57060, AT4G29905, MRL7-L, MOL1, AT2G38100, AT1G34575, bZIP42, AT1G29100, AT1G58245, GGPS2, RL5, BCAT-1, AT3G45510,
AT2G16300, AT5G38905, AT1G27290, AT3G49970, MIR842, AT1G51650, SIP1, AT1G24210, BGLU5, AT2G39750, ABCB17, AT2G44390, AT1G58122, MAP1B, TPPG, AT4G10320, AT1G21470, AT1G63535, AT1G43610, AT2G04795, FKBP13, AT1G60080, AAC3, AT1G60380, AT1G15920,
AT5G26260, AT3G19500, AT3G11560, AT3G15860, AT4G02870, AT3G63290, AT4G16930, Phox1, AT3G13680, ACS8, AT1G65120, AT1G17960, AT5G28931, AT5G14150, CAX7, AT1G47680, AT3G21660, AT1G44130, AT1G18490, FLA2, AT5G04000, AT2G41415, NFS1, AT5G05880, TPR13,
PI4K GAMMA 1, UCP2, AT4G27885, AT1G30910, AT1G20760, BG3, AT2G44940, AT5G25840, AT4G39300, AT1G73040, AT4G01270, CYP96A11, AT5G47290, AT5G42850, IRX3, CYP86C4, OASA2, AT3G23270, AOC1, AT2G34224, CAT9, emb2731, AT3G29300, AT3G45220, PMP22,
AT5G56350, NADP-ME3, STP11, AT4G15050, AT1G11684, AT2G01560, DIN9, AT3G24250, 5-FCL, LCR76, AT4G19800, AT1G34570, COBL11, AT5G26114, AT3G24860, AT1G78940, AT5G38240, AT1G74929, AT1G57690, RBL4, AT3G04050, AT3G22440, TRP1, MAP65-2, AT5G65660,
AT1G77750, GRH1, AT1G64600, AT1G19040, AT1G47280, AT1G50930, CRR28, AT1G14688, ATB' BETA, ATYKT62, AT4G07932, AT1G55450, AT2G46190, AT3G58250, CYP718, IRX15-L, AT1G61470, PRXCA, FAP3, ARPC3, TPX2, INP1, AT3G47540, AT2G32910, AT3G19790,
AT1G72220, NAC053, AT4G09970, AT1G53705, AT1G62310, AT4G01985, AT4G33150, FUM2, UGT73D1, AT1G03670, AT1G64050, AT1G64800, AT2G44730, AT2G34355, AT2G21980, AT2G40130, AT1G21529, SYTD, SEOR1, PNP-A, AT3G59620, CRF8, AT4G22580, ISA1, AT2G32905,
TUA5, AT5G64190, AT3G18120, AT2G46170, SK19, AT5G49320, AT5G02980, GSTU2, AT3G20220, AT2G29250, NAC094, AT3G54520, CRF7, AGL83, AT5G17970, AT2G15695, HEMA2, AT3G17620, LTL1, CDKC;1, AT3G45040, CHLM, AT1G10300, AT1G29200, AT4G33610,
AT3G11380, AT5G16420, NDA1, AT1G76770, AT5G24940, CPK29, NAC057, ABCA8, AT2G34890, PLSP1, AT4G21630, NACA5, AT1G31720, AT1G72800, AT1G51900, AT2G15880, AT2G43930, AT1G32250, CYP96A2, DMP7, AT1G16950, AT5G43450, AT3G19320, AT1G24220, AT5G22555,
AT1G66820, AT5G44060, PUB15, AT5G61880, AT4G26480, AT3G14100, scpl6, AT1G50220, AT2G44580, AT1G05700, EXO70H1, MIR172d, LCR38, AT1G04380, NAC010, AT3G26580, AT1G28260, NBP35, RTFL9, AT5G38700, AT3G11770, AT1G64107, AT5G53800, ABCA11, APX3,
SHH1, NAP7, AT3G22720, SK42, AT5G22190, AT4G11175, AT5G46640, AT1G18486, AT3G58210, WAKL5, ATL43, AT4G01023, AT5G02460, AT4G09690, ICK1, AT4G07670, AT4G22485, PRMT10, AT4G39110, AT5G01790, MIR398c, AT1G73780, AT1G09935, AT1G19320, AT4G16490,
AT1G23510, PREP1, PERK14, AT3G59260, AT5G46490, AT5G14550, UGLYAH, UBP11, XTH19, AT2G18330, AT5G64500, AT1G08790, AT1G23700, AKR4C8, AT2G20805, PER64, AT2G29065, AT2G19710, AT5G40450, AT5G24879, AT1G33530, PIPK11, ALA2, MIR780, AT4G22592,
BLH11, AT5G57345, AT3G56360, AT3G49400, AT1G05510, AT3G51220, AT5G24000, AT1G64625, AT1G16858, ETG1, EXO70H6, ABCC15, AT1G29660, SAUR23, AT5G61110, c-NAD-MDH2, AL7, AT5G55870, AT3G11415, AT3G46901, AT5G21080, AGL78, PLDALPHA3, WHY1, AT3G01190,
GLP10, NAC011, AT1G73602, AT1G72760, HDH, SYP112, AT1G76892, U1A, MLP168, CER7, AT5G57970, PAC, PDLP8, AT1G62935, EM1, HB2, AT5G55056, AT5G33421, PDE247, AT3G60340, DOX1, AT4G19830, CYP710A1, EMB2785, AT5G02170,
AT3G29340, AT5G29210, AT2G24513, NF-YB8, ABCG2, sks14, IDA, AT3G59170, AT5G05750, AT1G33470, AT3G61930, AT4G22265, AT1G23830, AT3G15040, ARI13, AT5G51530, AT2G42485, AT3G46260, AT1G51930, AT5G03480, ROPGEF10, AT1G66940, AT2G38900, AT3G07070, LpxD1,
YUC8, AT2G34380, AT5G43520, AT1G33290, AT1G78720, AT5G05250, AT2G38250, AT5G56400, AT1G32920, AT1G65130, AT4G37409, AT5G40981, SETH1, AT4G12930, AT5G35950, IAA33, RHS14, AT5G50230, CNGC7, AT5G07600, LUL2, HOG1, AT3G58820, AT4G16920, AT1G69550,
AT4G12065, ABCG28, AT1G04090, AT2G27710, IQD5, AT4G00780, AT3G19610, AT5G03930, AT3G26140, AT4G05265, WRKY20, AT2G23270, HCF173, AT3G27630, AT1G07615, AT1G29870, AT4G34220

Regulon: NAC050 binding targets
Family: NAC
Product: NAC domain containing protein 50
GEO sample: GSM1925553
